Mitochondrial inner membrane protein insertion complex
Homo sapiens, Enrichr library Jensen COMPARTMENTS

Set type: proteins located in a subcellular compartment
Resource: http://compartments.jensenlab.org/

Genes (39):
- ATP5MF (ATP synthase membrane subunit f)
- CCT6A (chaperonin containing TCP1 subunit 6A)
- CENPV (centromere protein V)
- CHCHD4 (coiled-coil-helix-coiled-coil-helix domain containing 4)
- CRYZ (crystallin zeta)
- DNAJC19 (DnaJ heat shock protein family (Hsp40) member C19)
- G3V173
- GFER (growth factor, augmenter of liver regeneration)
- IMMT (inner membrane mitochondrial protein)
- MPV17 (mitochondrial inner membrane protein MPV17)
- NDUFA1 (NADH:ubiquinone oxidoreductase subunit A1)
- NDUFA11 (NADH:ubiquinone oxidoreductase subunit A11)
- NDUFB11 (NADH:ubiquinone oxidoreductase subunit B11)
- PXMP4 (peroxisomal membrane protein 4)
- ROMO1 (reactive oxygen species modulator 1)
- SDHC (succinate dehydrogenase complex subunit C)
- SDHD (succinate dehydrogenase complex subunit D)
- SRRM2 (serine/arginine repetitive matrix 2)
- TAFAZZIN (tafazzin, phospholipid-lysophospholipid transacylase)
- TIMM10 (translocase of inner mitochondrial membrane 10)
- TIMM10B (translocase of inner mitochondrial membrane 10B)
- TIMM13 (translocase of inner mitochondrial membrane 13)
- TIMM17A (translocase of inner mitochondrial membrane 17A)
- TIMM22 (translocase of inner mitochondrial membrane 22)
- TIMM23 (translocase of inner mitochondrial membrane 23)
- TIMM29 (translocase of inner mitochondrial membrane 29)
- TIMM44 (translocase of inner mitochondrial membrane 44)
- TIMM50 (translocase of inner mitochondrial membrane 50)
- TIMM8A (translocase of inner mitochondrial membrane 8A)
- TIMM9 (translocase of inner mitochondrial membrane 9)
- TIMMDC1 (translocase of inner mitochondrial membrane domain containing 1)
- TIPRL (TOR signaling pathway regulator)
- TMEM135 (transmembrane protein 135)
- TOMM20 (translocase of outer mitochondrial membrane 20)
- TOMM22 (translocase of outer mitochondrial membrane 22)
- TOMM40 (translocase of outer mitochondrial membrane 40)
- TOMM5 (translocase of outer mitochondrial membrane 5)
- TOMM70 (translocase of outer mitochondrial membrane 70)
- WDTC1 (WD and tetratricopeptide repeats 1)
